Gene list: sperm flagellum
Species: Homo sapiens
Database: Harmonizome dataset GO Cellular Component Annotations 2015
Description: A microtubule-based flagellum (or cilium) that is part of a sperm, a mature male germ cell that develops from a spermatid. (Gene Ontology, GO_0036126)
Link: http://amigo.geneontology.org/amigo/term/GO:0036126
Set type: cellular component

Genes (14):
AK1, DRD2, DYNLT4, FLACC1, MNS1, NME5, OAZ3, RNF38, RPGR, SLIRP, SPAG17, SPATA18, TEKT3, TXNDC8
